Organism: Homo sapiens
Source: DGIdb

Targets (8):
- ALDH1A1 (aldehyde dehydrogenase 1 family member A1): DTC
- CYP1A2 (cytochrome P450 family 1 subfamily A member 2): DTC
- CYP2C19 (cytochrome P450 family 2 subfamily C member 19): DTC
- CYP2C9 (cytochrome P450 family 2 subfamily C member 9): DTC
- GABRA1 (gamma-aminobutyric acid type A receptor subunit alpha1): modulator; GuideToPharmacology
- GABRA2 (gamma-aminobutyric acid type A receptor subunit alpha2): modulator; GuideToPharmacology
- GABRA3 (gamma-aminobutyric acid type A receptor subunit alpha3): modulator; GuideToPharmacology
- GABRA5 (gamma-aminobutyric acid type A receptor subunit alpha5): modulator; GuideToPharmacology

Compound: RO19-4603
